Gene set: MP_ABNORMAL_ZIGZAG_HAIR_MORPHOLOGY
Species: Mus musculus
Database: MSigDB 2026.2.Mm, Mammalian Phenotype Ontology
Description: any structural anomaly or amount of the truncal hairs that have two or more sharp bends with diameter constrictions at the bends, and contain one air cell in the medulla
Exact source: MP:0000402

Members (20):
- Fgf20 (fibroblast growth factor 20)
- Tmem79 (transmembrane protein 79)
- Fgf5 (fibroblast growth factor 5)
- Tgfa (transforming growth factor alpha)
- Pkp3 (plakophilin 3)
- Ophn1 (oligophrenin 1)
- Cux1 (cut-like homeobox 1)
- Sox2 (SRY (sex determining region Y)-box 2)
- Runx3 (runt related transcription factor 3)
- Eda (ectodysplasin-A)
- Krt27 (keratin 27)
- Edar (ectodysplasin-A receptor)
- Corin (corin, serine peptidase)
- Atp7a (ATPase, copper transporting, alpha polypeptide)
- Acer1 (alkaline ceramidase 1)
- Sox18 (SRY (sex determining region Y)-box 18)
- Tgm3 (transglutaminase 3, E polypeptide)
- Edaradd (EDAR associated via death domain)
- Ets2 (Ets proto-oncogene 2, transcription factor)
- Cdkn1a (cyclin dependent kinase inhibitor 1A)
